Organism: Homo sapiens
Source: miEAA, miRPathDB GO Biological process mature

microRNAs (8):
hsa-miR-212-3p, hsa-miR-200b-3p, hsa-miR-200a-3p, hsa-miR-206, hsa-miR-624-3p, hsa-miR-452-5p, hsa-miR-148a-3p, hsa-miR-34a-3p

microRNA set: embryonic axis specification
